Human alphaherpesvirus 3 nuclear egress lamina protein (gene: ORF27)
Homo sapiens, Enrichr library Virus-Host PPI P-HIPSTer 2020

Set type: human proteins that interact, or are predicted to interact, with a virus or viral protein
Resource: http://phipster.org/

Genes (22):
CD8A, CDK2, CSNK2A1, DIAPH1, FASLG, GRB2, PFAS, RB1, RBL1, RBL2, SFN, SRC, SRPK2, STAT1, STAT3, TRIB3, YWHAB, YWHAE, YWHAG, YWHAH, YWHAQ, YWHAZ
